Organism: Rattus norvegicus
Source: Rat Genome Database Pathway Ontology annotations
Evidence codes: ISO sequence orthology

Genes annotated directly: ISO from SMPDB (27):
- Akr1c3 (aldo-keto reductase family 1, member C3)
- Alox12 (arachidonate 12-lipoxygenase, 12S type)
- Alox12b (arachidonate 12-lipoxygenase, 12R type)
- Alox15 (arachidonate 15-lipoxygenase)
- Alox15b (arachidonate 15-lipoxygenase, type B)
- Alox5 (arachidonate 5-lipoxygenase)
- Cbr1 (carbonyl reductase 1)
- Cyp2b3 (cytochrome P450, family 2, subfamily b, polypeptide 3)
- Cyp2c79 (cytochrome P450, family 2, subfamily c, polypeptide 79)
- Cyp2e1 (cytochrome P450, family 2, subfamily e, polypeptide 1)
- Cyp2j4 (cytochrome P450, family 2, subfamily j, polypeptide 4)
- Cyp2u1 (cytochrome P450, family 2, subfamily u, polypeptide 1)
- Cyp4f18 (cytochrome P450, family 4, subfamily f, polypeptide 18)
- Cyp4f6 (cytochrome P450, family 4, subfamily f, polypeptide 6)
- Ephx2 (epoxide hydrolase 2)
- Ggt1 (gamma-glutamyltransferase 1)
- Gpx1 (glutathione peroxidase 1)
- Lta4h (leukotriene A4 hydrolase)
- Ltc4s (leukotriene C4 synthase)
- Pla2g4b (phospholipase A2 group IVB)
- Prxl2b (peroxiredoxin like 2B)
- Ptgds (prostaglandin D2 synthase)
- Ptges (prostaglandin E synthase)
- Ptgis (prostaglandin I2 synthase)
- Ptgs1 (prostaglandin-endoperoxide synthase 1)
- Ptgs2 (prostaglandin-endoperoxide synthase 2)
- Tbxas1 (thromboxane A synthase 1)

Pathway: etodolac pharmacodynamics pathway
The pathway of etodolac-target interaction and of the biochemical or physiological responses to drug. The drug is a cyclooxygenase (COX) inhibitor with a preference for COX-2 enzyme. Genetic variations can cause differences in the response of the organism to the drug.
Identifier: PW:0002042
Parent terms: is a etodolac drug pathway
